Organism: Canis lupus familiaris
Source: Gene Ontology annotations
Aspect: biological process
Evidence codes: IBA biological aspect of ancestor; IEA electronic annotation

Genes annotated directly (4):
- DMRT1 (doublesex and mab-3 related transcription factor 1): involved in, IEA
- NANOS2 (nanos C2HC-type zinc finger 2): involved in, IEA
- FBXO5 (F-box protein 5): involved in, IEA; IBA
- FBXO43 (F-box protein 43): involved in, IEA; IBA

Further genes annotated to more specific terms (4):
HORMAD1, HORMAD2, RAD1, TRIP13

GO term: negative regulation of meiotic nuclear division
Any process that stops, prevents, or reduces the frequency, rate or extent of meiosis.
Identifier: GO:0045835
Synonyms: down regulation of meiosis; down-regulation of meiosis; downregulation of meiosis; negative regulation of meiosis
Parent terms: is a negative regulation of cell cycle process; is a regulation of meiotic nuclear division; is a negative regulation of meiotic cell cycle; is a negative regulation of nuclear division
Regulates: negatively regulates meiotic nuclear division
Child terms with annotated genes: meiotic recombination checkpoint signaling (4)
